SEPTIN4 (Homo sapiens): relations recorded in MSigDB transcription factor motif sets

SEPTIN4 has its expression controlled by ATF3; FOXC1; FOXJ2; FOXO4; HAND1; JUN; LEF1; MAZ; NFE2; PCBP1; POU6F1; REPIN1; SOX9; SP1; TCF3; TEAD1; VDR; ZEB1.